Organism: Homo sapiens
Source: singleCellBase
Tissue: Kidney

Markers, PMID 30093597 (1):
CLDN8

Markers, PMID 30093597 (4):
SLC26A4, SLC4A1, CLCNKB, ATP6V0D2

Markers, PMID 30846463 (2):
GATA3, GFRA1

Markers, PMID 30858339 (2):
GATA3, TMEM213

Markers, PMID 31265809 (3):
AQP2, CALB1, KRT18

Markers, PMID 31896769 (1):
Collecting duct

Markers, PMID 32754283 (4):
- AQP2 (aquaporin 2)
- ATP6V0D2 (ATPase H+ transporting V0 subunit d2)
- ATP6V1G3 (ATPase H+ transporting V1 subunit G3)
- TMEM213 (transmembrane protein 213)

Markers, PMID 32754283 (1):
AQP2

Markers, PMID 33326782 (2):
- AQP2 (aquaporin 2)
- GATA3 (GATA binding protein 3)

Markers, PMID 30789893 (8):
MMP7, KRT8, CLDN7, KRT18, GATA2, CALB1, RET, AQP2

Markers, PMID 31896769 (3):
- TMEM213 (transmembrane protein 213)
- ATP6V1G3 (ATPase H+ transporting V1 subunit G3)
- ATP6V0D2 (ATPase H+ transporting V0 subunit d2)

Markers, PMID 31896769 (1):
- AQP2 (aquaporin 2)

Cell type: Collecting duct cells, Kidney
Subtypes: Collecting duct; Collecting duct & ureteric bud; Collecting duct intercalated cells; Collecting duct principal cells
Papers: Single-cell transcriptomes from Human kidneys reveal the cellular identity of renal tumors | Kidney micro-organoids in suspension culture as a scalable source of Human pluripotent stem cell-derived kidney cells | Reporter_based fate mapping in Human kidney organoids confirms nephron lineage relationships and reveals synchronous nephron formation | In Vivo Developmental Trajectories of Human Podocyte Inform In Vitro Differentiation of Pluripotent Stem Cell-Derived Podocytes | Single-cell RNA sequencing of Human kidney
